microRNA set: SMIM12
Species: Homo sapiens
Database: miEAA, miRTarBase mature

microRNAs (19):
hsa-miR-579-3p, hsa-miR-4676-5p, hsa-miR-96-5p, hsa-miR-124-3p, hsa-miR-6798-3p, hsa-miR-2681-5p, hsa-miR-130b-5p, hsa-miR-153-5p, hsa-miR-664b-3p, hsa-miR-6722-5p, hsa-miR-518c-5p, hsa-miR-4755-3p, hsa-miR-5696, hsa-miR-2276-5p, hsa-miR-575, hsa-miR-4662a-5p, hsa-miR-1250-3p, hsa-miR-516b-5p, hsa-miR-4640-3p
